Frontonasal dysplasia
Homo sapiens, Enrichr library Rare Diseases AutoRIF Gene Lists

Set type: genes associated with a disease
Resource: https://amp.pharm.mssm.edu/geneshot/

Genes (40):
ABR, AGA, AIDA, ALX1, ALX3, ALX4, ARFGEF2, C2, EFNB1, FAS, FBN1, FLNA, FOXD3, GLI1, GLI3, HOXD13, KIF3A, NDST1, PAX2, POLE, POR, PTER, RARS1, RHO, ROCK1,
ROCK2, SACS, SHH, SIX2, SOX10, SP7, SRY, TGIF1, TRIO, TWIST1, TWIST2, VSX2, WNT1, ZIC2, ZSWIM6
